GO term: 5'-3' exonuclease activity
Species: Escherichia coli K-12
Database: Gene Ontology annotations
Description: Catalysis of the hydrolysis of ester linkages within nucleic acids by removing nucleotide residues from the 5' end.
Identifier: GO:0008409
Parent terms: is a exonuclease activity
Child terms with annotated genes: 5'-3' RNA exonuclease activity (2); 5'-3' DNA exonuclease activity (3)
Aspect: molecular function
Evidence codes: IDA direct assay; IEA electronic annotation

Genes annotated directly (3):
- polA (DNA polymerase I): enables, IDA PMID:4552925; IDA PMID:4890763; IEA
- recJ (ssDNA-specific exonuclease RecJ): enables, IEA
- ygdG (flap endonuclease): enables, IEA

Further genes annotated to more specific terms (2):
rnm recE
